Cell type: late erythroid, bonemarrow pelvis
Species: Homo sapiens
Database: Human Reference Atlas ASCT+B tables
Located in: Bone marrow
Organ: bonemarrow pelvis

Gene markers (7):
HBG1 ADIPOR1 DCAF12 BPGM ALAS2 HBA2 HBB

Protein markers (6):
CD71+, CD45-, CD36lo, CD235ahi, CD117-, CD105-
